Compound: (S)-PF-06873600
Species: Homo sapiens
Database: Probes & Drugs

Targets (4):
- CDK2 (cyclin dependent kinase 2): biochemical pActivity 8.9
- CDK6 (cyclin dependent kinase 6): biochemical pActivity 8.73
- CCND1 (cyclin D1): biochemical pActivity 8.73
- CCNE1 (cyclin E1): biochemical pActivity 8.9
